Organism: Macaca mulatta
Source: Gene Ontology annotations
Aspect: cellular component
Evidence codes: IBA biological aspect of ancestor; IEA electronic annotation

Genes annotated directly (1):
- PSMA3 (proteasome 20S subunit alpha 3): part of, IEA

Genes annotated directly: part of, IBA; IEA (4):
LOC699631, PSMA2, PSMA4, PSMA8

Genes annotated directly: part of, IEA; IBA (4):
PSMA5 PSMA7 PSMA6 PSMA1

GO term: proteasome core complex, alpha-subunit complex
The proteasome core subcomplex that constitutes the two outer rings of the proteasome core complex. An example of this component is found in Mus musculus.
Identifier: GO:0019773
Parent terms: is a intracellular protein-containing complex; part of proteasome core complex
